# Glaucoma 1, Open Angle, P

Organism: Homo sapiens
Source: Rat Genome Database disease ontology annotations
Evidence codes: IAGP association of genotype and phenotype

A hereditary, autosomal dominant form of glaucoma that is characterized by cupping of the optic nerve head and visual field defects but no increase in intraocular pressure. It primarily affects younger patients and is associated with a 300 kb duplication in the q region of chromosome 12 (12q14) (MESH)

Genes annotated directly (1):
- TBK1 (TANK binding kinase 1): IAGP from ClinVar PMID:24033266; IAGP from ClinVar PMID:25741868

Identifier: DOID:9000417
Synonyms: GLC1P; pseudoglaucoma
Parent terms: is a primary open angle glaucoma; is a Hereditary Eye Diseases
